Organism: Homo sapiens
Source: Harmonizome dataset GO Biological Process Annotations
Set type: biological process
Association: gene-biological process associations from curated gene annotations
Measurement: association by literature curation

Genes (7):
GOLPH3, MYO18A, PRKCI, SNX3, TMED10, VAPA, VAPB

Gene set: single-organism membrane budding
A membrane budding which involves only one organism. (Gene Ontology, GO_1902591)
Link: http://amigo.geneontology.org/amigo/term/GO:1902591
